# ion binding (part 2 of 2)

Organism: Homo sapiens
Source: Harmonizome dataset GO Molecular Function Annotations 2015
Set type: molecular function

Interacting selectively and non-covalently with ions, charged atoms or groups of atoms. (Gene Ontology, GO_0043167)

Genes, continued:
CA9, PRIMPOL, ADGRE3, EIF2S2, RAD17, EPDR1, ALDH1A3, BCL11A, FMO5, RAP1B, MGAT4C, S100A8, TLL1, PDSS1, ZDHHC12, ZNF432, ACTA1, HAO1, HSPA6, AMDHD2, HSPA14, KCND2, NR4A2, NOB1, CYP3A5,
ZNF683, IMPG2, RASL11B, PHYHD1, ACO2, SPOCK2, AKT2, SERPINC1, ZNF264, ZNF521, FREM3, BTAF1, B3GAT1, DTX4, CDH2, GTPBP1, BIRC2, ZBTB43, ZNF491, SALL4, GREM2, LPAR3, ARSF, SLC25A13, WRNIP1,
KARS1, WDR45, P2RX7, TP73, EHD2, ATP1A4, RAB8A, SBK3, LPL, APOB, ZNF821, RAB20, ZBTB7C, PI4KB, EIF5B, APOM, CAMK1, CRYZ, FKBP14, VEGFA, NME9, ZNF709, FPGT, SNX17, RHOBTB3,
HNF4A, SNX9, PIGU, CALB2, PSMC1, ROCK1, ZNF99, IDH1, ZMYND10, IARS2, KDM6A, RANBP2, SP8, STK17B, ZSWIM1, SLC22A6, EPB41, GNAZ, ARFRP1, CHRM3, ZDHHC11B, DAGLA, DHTKD1, AK7, PAPSS2,
ZNF608, UBE2S, NISCH, RNF113A, PKD1L2, PIGK, EXT1, KLF16, PGM5, PBK, SYT8, TRANK1, EIF2B2, NSD2, FGFBP1, CACNA2D1, RPL29, PCK1, ZNF524, P4HA1, MAPK14, AOC2, FGF2, RPS6KA5, EGF,
ZNF207, CDC42BPA, EXO1, MNAT1, NR6A1, TIRAP, ZNF790, ZNF555, ULK4, ATP6V1A, KIAA0232, IKBKG, MIPEP, SEC24B, RABIF, ZNF287, UBE2N, RXRA, CD300A, POLR2I, NR2F2, STRADA, RYR2, TP63, MMP3,
MICAL1, PRDM8, ARFIP1, ZFP90, MAN1B1, MYH13, TMEM129, MAP3K13, TRIM49B, NLRP2, ZNF730, UNKL, PHYKPL, GPATCH8, ADAMTSL3, TRAF6, ACSM5, ATP13A2, BCHE, F3, ZNF385D, ITPR3, ABCD4, PPP1CA, HRNR,
ZNF200, ZNF705D, CHD8, MYO9B, PANK1, PIF1, ZDHHC9, VLDLR, KRIT1, GPX1, FGF4, ZNF497, SMG1, RHOC, SLFN5, LIG4, EPS15L1, ZBTB44, COQ8A, EIF4A2, PRDM9, KDM5B, MYH7, POLE, MEGF8,
MMP7, GPC1, CHURC1, RPAIN, ZNF20, FOXRED2, TYW5, DNAH9, CYP4F22, EPHA4, TSSK2, PACSIN1, MAPK8, RAB17, CTSG, TLK1, FN1, ZNF134, TXNRD1, ZBTB42, DSC3, ESRRA, ATP2A3, SEC23B, CBR4,
PAK3, FGFRL1, SCRT1, TRIM6-TRIM34, ZNF80, ZBTB47, NUBP1, STAMBPL1, ARG1, DUT, LARGE2, ZNF593, SMARCAL1, PCDHGA11, ZNF174, EFL1, ZNF562, GRB7, C1R, MSH3, CDIPT, SEC23A, PLEKHA8, LRP2, PCDHB16,
PFKL, DZIP1, RUNX3, TAF15, ZNF281, NKD2, ATMIN, CXXC1, PRSS2, TMEM250, NOX5, ZNF529, RHEBL1, DMRTA2, STK10, DNAH3, TNKS2, ZNF684, TUBB4A, MYO1E, ZBTB5, OVOL3, POMT2, ZNF532, HELB,
H1-7, SH3YL1, TERT, TGM4, ZC3H12D, ZNF146, ZNF383, RNF144B, SP9, NUAK1, FRRS1, KIF19, ACOX3, FOXP3, FCN1, RPTN, STK40, TPD52, SLC25A23, SRMS, NTPCR, RC3H1, POPDC2, CDH7, ZNF707,
NLRP10, LETM1, ALOX5, DGCR8, RNF115, PRF1, RAB27A, HRC, DDC, UQCRC2, TGFBR3, TIMM10, ADHFE1, AFG2A, EPHA1, CDC42BPB, PRRG3, ACVR2B, THAP8, ECI2, RARS2, UBE2W, CDKN1A, FOLH1, ZNF493,
VAV3, CAMKV, FTMT, ENPEP, ZNF24, RTL4, LRGUK, PKN3, IDI2, GTPBP4, KIF13B, REPS2, ADAM9, RAB24, ZNF831, NOL3, RBCK1, KIF4B, TGFBR1, CLVS2, ZNF266, PDK2, MMP13, SIK3, ADAMTS16,
ANG, IMPDH1, MYH2, RHOJ, CSN2, ZHX2, MLLT6, GTPBP3, EYA2, ENOSF1, RACGAP1, ADCY9, ACSL3, CYP2A13, FSTL4, MYL6, MTHFD1, MAPK7, CDK6, ZFP36L2, ACR, SDHB, PDF, BBS12, ZNF880,
DAB2, BAK1, KIF15, SUPT4H1, GOLPH3, RFC1, RNF43, NPNT, SELENOI, RAPGEF6, BIRC7, PUDP, PRODH, ALKBH5, SHH, GALNT9, ERMP1, EFCAB6, GRHPR, RAB19, SF1, EFCAB9, WDFY2, ATP23, MUSK,
ABCC11, STK33, MYL5, ZNRF2, PLEKHA1, ALAD, CDH16, PPARG, NDUFS7, PTS, CDK11B, ZNF616, RRAD, PGR, RSPRY1, ZCRB1, TWNK, HDAC6, ZSCAN2, CHN1, ADAMTS3, DZIP3, EPHA2, KLF3, ABCG4,
DTD1, QARS, RAD51B, NOTCH3, ATAD3B, TRAIP, ANPEP, PRKAG1, RELN, DHX15, AIF1L, ABCC2, CLEC4M, ZNF155, GALK1, CDK13, KCNIP3, IGF1R, ADAMTS18, TDRD12, NQO2, TSHZ2, RNF145, RPS6KA2, PCDHGA2,
NUDT16, XDH, GIMD1, ZFP69, ACOT12, JAK1, VCP, TPO, ZNF671, NEK9, ASAP1, ARG2, ALKBH7, SP6, EFEMP2, DYRK2, MYNN, ATP8A2, GRIN2A, RECQL, AGXT2, ZNF556, LNPEP, PTER, ATXN7L3,
TRIM37, ARF4, KPNB1, NLRP8, PPP3R2, HK2, RAB27B, MAP3K5, DMRTB1, TGM2, MSH4, NRBP2, PLK5, TRPS1, ZNF554, POLR3K, ACSL6, ZSCAN20, TRAF3, TATDN1, ATP2B3, CSF1R, IRAK1, ZNF57, KLF5,
UBA3, KCNT2, SNRNP200, BMPR2, PIR, ZC3H12B, CNOT6, IPMK, RAG2, BLM, ERAS, GALNT10, OPA1, DTX3, RELA, ISG20, GALNT17, PDE5A, USP3, QDPR, EGR4, HIVEP1, SH2B3, ENTPD3, FRK,
MAPDA, BRSK2, CETP, C2CD4B, MAST2, MMP20, PLSCR1, CLPB, DRD1, CHD2, PDPK1, CISD2, UHRF2, UGT2B4, MGP, ZNF222, GPR119, HSPA5, WEE1, ZNF648, CEACAM5, CDH22, DUOX2, CDH17, PMM1,
SNX14, POLR1A, HMCN1, ZNF468, ZNF623, HS1BP3, ADNP2, TIMP2, MYBPC3, ZKSCAN3, CRBN, ENTPD8, CNGA4, MMP12, JADE1, CRTAC1, NME3, VPS4A, ALPG, PPM1M, ATP6V1B1, NUDT11, OAT, PCDH1, ZNG1A,
ADAM29, MMP14, CLVS1, ZSCAN30, ZNF850, NIF3L1, CASK, ZNF691, SCD5, DNASE1L2, FBN3, L3MBTL4, DTYMK, ARMC1, GMEB2, ZNF362, MINK1, HIP1R, FIGNL2, RNF139, MPI, RPS27, DXO, FAN1, PDE3A,
ANKFY1, RASA3, TRPC7, LCN2, RNF148, ZNF136, RPE, NMUR2, BHMT, NUAK2, GNL1, CPA3, CAMK4, CD209, MOB1A, TRHDE, ADAMTS8, TP53, LONRF3, BAZ1A, CRISPLD2, MAP1LC3A, SDHA, RAG1, RRM2,
ZNF296, PRIM2, ZSWIM6, PNPO, TIPARP, SGK2, ZNF467, ARL15, ABCA1, ZNF878, CHST15, ASCC3, CHRNB3, TOPORS, PPP1CB, GTF2H3, ZNF3, ERI1, ZFAND4, TOPAZ1, ATP2C2, ROR2, NUDT13, ZNF792, DMPK,
SH3PXD2A, CMC1, GPR12, NOS2, ZNF2, JPH2, LTK, ZUP1, DUS3L, RAD51, RPA1, ESYT2, CAMK2A, HBM, MGAT4A, ZBTB34, ADK, CCN5, KIF2B, PTPN1, SMC4, DBF4B, GLI4, LTA4H, PCDH18,
DDX23, RAD54L, ZNF165, PFN2, TUBG2, NR2F1, SYT6, RAB40C, ZNF726, APLF, MMUT, PSMC2, TRIM48, RIOK1, SCYL1, SP1, PCDHA4, ARSH, ZNF280C, KLF2, IKZF1, AMPH, NUDT5, FTHL17, ADAM33,
NDUFV2, CABP5, CCT6B, SLFN11, ZNF235, PANK3, RNF144A, DZIP1L, DNPEP, LMTK1, LIMK1, MAGI1, MICALL1, ALKBH6, INPP1, CPA6, GATA4, ZNF12, PRRG1, RAB6C, MAT1A, ZNF408, CLEC3B, PCDHGA1, USP33,
ITPK1, HPCA, SUPV3L1, TRIM49C, CYP11B1, PLS1, MAN2B1, LIPC, ZNF394, LIG3, POLR2K, NR1H2, ANTXR1, RABGEF1, POLH, PCDH10, CADPS2, ARL2, ARL5C, PDE10A, LMAN2L, FBXO40, NCS1, ST8SIA4, PF4V1,
TOR4A, SETDB2, CYP4F2, VWA8, CIB1, RUVBL2, DCT, SMPD2, RABL2B, MYLK2, OPHN1, USP16, KIF21A, ZNF827, ATP4A, LACTB2, UQCRC1, DEF8, FKBP4, B4GALT6, RFPL2, TXNRD3, HMOX2, SWAP70, COX17,
SNRK, NUDT10, CAPS, ARAF, HARS1, SCN8A, PIK3C2A, MKKS, G3BP1, TNK1, NLK, EXD3, LTBP3, PCDH15, ABCB5, PHF23, SNX27, SLC27A5, KIFC2, UBA7, RAB23, PHF21A, S100A13, SNX20, MEX3D,
DHX38, NLRP12, EHD3, ZNF273, RIOX2, FDX1, CPXM1, RNF112, ZNFX1, ENO3, ZNF384, FAM20C, INTS12, ACVR1C, RARG, TRAF4, SNX22, PON1, EEF1A1, GTPBP10, DMRTC2, UBE2D4, CALML3, CLYBL, SYTL1,
CLCA2, DALRD3, PXDC1, ADAM15, CCDC88A, CLSTN2, PLSCR4, TKT, TRMU, TRIM64, ZSCAN26, ZNF703, NRXN1, NLN, ZNF44, POLR1B, AMER2, SP7, DHX34, NME8, SIAH3, ERI3, ALOX12, GLRB, KCNAB1,
FYN, TUBB, NKIRAS2, FTCD, LIN28B, MYL9, PRKCE, DPEP2, ABCA6, NDUFV1, RP2, ZBTB6, CSNK1D, IDNK, METAP1, MTA2, FGF10, GMPPB, TENM1, ACTR1B, ACE, RTL3, SLFN14, ZBTB10, NWD1,
DDX3X, PCDHGC4, DGKG, ZNF45, DPEP1, BARD1, CYB561D2, SEPHS1, TIAM1, VPS29, ZDHHC20, ZBTB25, BCKDK, RBBP6, NME1, ZMIZ1, PFKFB3, ADAMTS15, CPE, AR, GMPS, MCM3, NDUFS2, FGD4, WT1,
MSRB1, TPK1, TBC1D9B, CRNN, ZKSCAN1, PIAS1, ZMYND8, MLPH, SPOCK1, PATZ1, COL13A1, MAPKAP1, RASGRP3, ASPN, PPA2, DHCR24, RASA4B, LPO, CA2, TRIM26, TNS2, TRIM9, MOB3C, CPB2, ARHGEF2,
CPNE6, S100A4, MKI67, POLK, YAF2, ATP7B, GMDS, CIZ1, APAF1, SMCHD1, HDAC8, UBE2A, PARK7, MSH5, ZNF34, PCK2, NT5C, ZC2HC1C, QPCTL, ZAP70, MCM9, PCDHGA12, PDE12, MKRN1, TEX14,
COL27A1, ADRB1, MGRN1, SNX21, PLAGL1, DNAH8, ZNF157, PADI4, MYL11, LRAT, PCDH7, NR3C2, MPO, HSPA2, ZZZ3, SHANK3, RIOK2, ZDHHC14, SLC3A2, ACADSB, SH3RF2, GBP7, MCM4, ARSA, DIRAS3,
GIT1, CKM, ASXL1, ADH6, BPTF, FURIN, GTF2E1, FERMT2, ZNF701, ZNF765, ZHX3, TDP2, PICALM, OTUD7B, ADAM28, PCDHGB4, SNX10, CAMKK1, SEPTIN1, XPNPEP1, EBF3, PPA1, TRIM16, GDPD1, RAD18,
DNAH10, ESRRG, TUBD1, HIP1, ATP5F1B, SNX29, NENF, NLRP5, ZNF596, S100A1, INSM1, RAC1, NAGK, RAB22A, MTG1, KEL, ACSBG1, CHURC1-FNTB, NEK5, DDX4, GCLC, GATAD2B, RAB2A, ZCCHC14, PIP5K1B,
UCK2, ZNF609, NUDT7, ZMAT2, EFCAB12, ZNF891, FHL3, GRIN1, MDM2, DGKB, TUBA1C, NLRP14, MOB3A, SNX7, CPSF4L, ZNF846, VAMP2, TRIM69, RBX1, MTOR, TRIM36, HDDC3, E4F1, CPO, HDAC4,
SPRTN, ABCF2, DDX19B, PPP2R3C, DYNC2H1, GBE1, CLCN3, SMC1A, SAR1B, RNF212, NR1H4, KDM3B, RAPGEF3, CALML4, GATB, NRXN2, MYL3, ZNF480, ZNF502, LOXL4, ARHGAP33, ITM2C, EME1, RASD1, PXK,
ATF7, RALB, PIKFYVE, MAP3K1, DDX6, UPB1, ATP2C1, BCO2, OGFOD2, LAP3, ZNF646, ZNF813, OBI1, FEZF1, GTPBP8, ZNF875, PLK3, CSNK1G1, MEX3B, ZBTB14, AGBL5, PDE7B, APLP1, NUDT12, YY2,
CYP11A1, CYP2B6, MSH2, AGAP2, MYO7B, PADI1, ITGA10, HDGF, GMEB1, TYW1, PDE6G, ZNF600, MTM1, KDM3A, ABCC1, PEBP1, S100A7, ZNHIT2, PRUNE2, TRIM25, ABL2, PRELP, MMP16, CPTP, DGKD,
EFHC2, FABP1, MOS, ECE1, LMTK3, PDE2A, S100A10, PPTC7, LPCAT2, IREB2, HPX, RNF133, RNF146, FLT3, GATAD1, NT5E, ADNP, CDH18, RARA, RNF31, MYO5C, ZMYM6, MDK, ARAP2, ZNF732,
ZBED3, TREX1, CUTC, TATDN2, ZNF333, ATP10D, MYH6, KTI12, ACCSL, CCN1, SEPSECS, RAB39B, KATNAL2, ASH2L, RNF20, AJUBA, PLEKHF1, HEPHL1, EGFR, SOD1, ENO2, ZNF780A, DBH, ZFP1, PHF8,
SH3RF3, EGLN2, RAB30, SYTL2, ACY3, ZNF143, EFCAB11, CEP104, CHP1, ZFP28, RPS6KA1, RNF121, YY1, P2RX4, ARL9, GBP5, SCUBE3, KLF10, ZDHHC18, GRK4, TMPPE, ZNF7, GAL3ST4, PIK3CA, ZDHHC16,
BCKDHA, PSMC3, SNX15, MARCHF10, CPB1, ALKBH3, EGFL8, KCNMA1, VAT1L, ACVR2A, STK36, IDH2, PIK3CG, TANK, SLC25A12, HPGD, HIPK1, PLA2G10, CDH19, SKIC2, NBR1, DRD3, PON2, DDHD2, DCP2,
CYP7B1, IRF2BP2, RAB2B, PHOSPHO1, ZNF492, CDH5, NEK2, DDX60L, PRDM4, TEK, VPS36, TUFM, TCEA2, ZNF563, RNF32, XRN2, DNAJA4, ZFYVE1, IRAK3, HKDC1, ZNF564, KIFC1, PRDM15, PCDHGA7, KIF1B,
NOD2, ATAD2B, NAALAD2, HIPK2, CACNA2D2, ZBTB9, GBGT1, MDN1, BNIP2, DNM1, MT1F, TSSK6, ANTXR2, DNAH6, ZNF346, HBEGF, HSPA1L, ADI1, PRKCH, CYP11B2, ZNF559, ZBTB4, ZSWIM4, ZNF729, RAB29,
PDE4D, ABCA5, REPS1, RABGGTA, FICD, ACTN2, FIBCD1, CEPT1, RHOA, SNX4, TH, MTF1, ZNF674, RBM20, PRDM16, GBP3, MYO3B, FOXP2, TIMM10B, MCM7, TIE1, MAP2K2, ANXA13, ZNF774, ACTN3,
PEX10, PRICKLE4, JAG2, PPM1B, HR, STK32A, FMO2, LHX5, ZFAND3, SELP, GRIN3A, CRACR2A, PCDHGC3, BTK, OASL, IKBKB, MASP1, NEURL3, RPEL1, GLO1, HDAC7, TEP1, LRP8, ESR1, PKMYT1,
ABCD2, LTBP4, AGTPBP1, TDRD1, ZC3H14, ZXDB, PLEK, PCDHB10, ECEL1, PLA2G2D, ABCG2, ZBTB16, CYCS, TBC1D9, ZNF670, CDH10, ZBTB8A, PHF2, TIMM8A, MYO1G, COLEC12, FHL5, P2RX1, ZIC1, MCM5,
ABCC4, ATF2, PRKAG2, DRC11, PKD2L1, PSD4, HHAT, RSAD1, AMPD3, ZNF799, ARHGAP26, MAP4K4, ISL1, DCHS2, SRPK1, NPLOC4, PIAS4, RAB3C, PCGF5, SPO11, ZNF626, AGXT, MKNK2, DGKZ, RNF207,
LMTK2, CHP2, CD69, DDX39B, SCG5, ZBTB37, PEX6, OXER1, LYN, DTX1, HK3, KIF26A, MYT1, PRIM1, CRIP1, THTPA, ZNF69, SELENON, ZNF19, GFM1, PKDREJ, SIRT1, PCDH17, USP2, ACSL4,
PGLYRP3, NR4A1, RRM1, ANKMY2, RNF152, MARS2, TLL2, GATC, NSD3, ZNF444, GLRA4, SIRT4, DCTPP1, RBM27, KCND1, JMJD6, LMO3, WASHC2C, UGT2B17, ABCC6, CAMK2D, DRC8, CCN3, ARL13A, ZNF710,
FBN1, ELAC2, PI4K2B, LTBP1, DHX35, SNRNP48, TRIM7, DSC1, KDR, ZNF660, ZFP2, RAB11FIP4, ANXA5, AKR1C2, GALNS, PAK2, PLK2, LRP4, NCF1, CELSR2, PRP4K, TESK1, PHLDA3, CERK, ENDOU,
RAC2, COL25A1, DAO, ZNF547, RSPO3, ZBTB39, STK38, RBM26, FARSB, NTRK3, RAB6B, ADAMTS9, RAB11FIP3, PCDHAC2, VNN1, CAPN11, KIN, ATP8A1, RASSF5, PLCD4, PLAG1, HASPIN, TRIM33, PSKH2, RPE65,
TNFSF10, NAPEPLD, SNX11, OGDH, ZDHHC13, GNG12, STEAP2, SPTBN4, PRKAR1A, ZNF705A, LMAN1, UBR2, ORC1, GPN2, MAP3K11, GSR, TRABD2B, USP44, CDADC1, PRPSAP2, CAMK2G, KDM7A, PPEF2, LIMA1, PVALB,
MSRB2, PDE6H, SEC24A, ZNF337, RPS6KA6, PDLIM5, KALRN, ZNF443, GOT2, GALNT14, APOBEC3H, NPTN, PCDH9, CUL9, MYO16, GNAO1, GIT2, ZNF689, MMP15, TRIM24, FKBP9, KCNJ2, SKI, AGAP7P, TRAP1,
DSPP, CA7, NPTX2, HIC2, TARS2, SRPRA, TSHZ1, COX5A, MEFV, CD4, BHMT2, KIF7, ZNF75D, TUT4, CAPNS2, CYP2U1, ADCK2, ITGA9, COL5A2, PDGFRA, ZNF282, NR1H3, CHRNA1, CDH15, PYGL,
ZNF611, APEX1, BLVRA, RCVRN, CLCNKA, RNF170, NOXO1, FGD6, NEK1, ZNF716, AURKB, STK24, ZBED6, MARCHF1, GMPR, KIF3A, CA5A, ACADM, PTGR3, ZNF773, CCDC80, ADGB, MT1H, MAP3K9, HSPA4L,
NR1D2, SHPRH, KMT2E, MOK, EYA3, TULP3, PIK3R4, RAB4A, AOC1, DDX39A, MCM6, TRABD2A, TESMIN, LNX2, ADAMTS1, DDX31, BAZ2B, TMLHE, GSTM3, RAB3D, ZBTB20, ATP12A, ELAC1, SCIN, FADS3,
NDUFA10, LIMS1, ZFYVE9, ZNF692, HSPA4, ZMYM1, DDX43, LONRF1, LNPK, ZNF285, MID1, PASK, SCAPER, SMAD4, BIRC5, NME4, TULP1, CDK14, GAB2, TRAF5, TRIM67, KMO, ZNF676, FLG, ARL4C,
ACAD9, ARHGEF28, GLI2, NGB, NME5, PCDHB1, BBOX1, CAPNS1, ZNF597, OVOL1, NCF4, GFPT1, PFKP, ITGA8, NMRK1, MAP4K1, DCLK1, PHF10, RNF13, ANXA2, ADCY10, AGAP5, VEGFB, FAHD2A, ZNF883,
RNF40, RNF8, SCGN, LMCD1, SNX19, CD248, GEN1, SREK1IP1, CNDP2, ZNF112, CLSTN3, GCAT, PGGT1B, FLYWCH1, SEPTIN9, MLH1, RCN3, KYAT1, DLL1, PNPLA8, SPHK2, FTL, KDM2B, CSNK1A1, MBLAC1,
ZNF106, PCGF2, TRIM35, MTHFR, ATP5F1D, STK17A, KCNIP4, ZNF267, ADA, TUBAL3, MAP3K8, PCDHA9, GIMAP8, KDM4C, DCST1, ZBED4, ERAL1, CYBA, ADARB2, LHX4, ARHGAP44, MAST4, RABGGTB, SGK1, TYMS,
CHRNA2, CRYZL1, PALM3, CYB561D1, CCL8, ST18, KCND3, ABCA7, MAPK13, PCTP, POLR1H, EFHB, SERPINE2, ZNF589, LOXL1, MMP17, ABCC12, AASDH, PLOD1, PGLYRP1, UNC13B, RNF34, HDHD2, MCM10, PEG10,
SCARB1, ADAM17, ZNF75A, STAC2, RNF126, HIC1, DRP2, MLLT10, DDAH2, ZNF454, ZNF727, ZNF711, ZNF439, ABCC3, AMZ2, UBE2E3, ZNF101, GLI1, ZNF420, WDFY4, PHF12, VRK1, AGAP6, ATP11B, MX1,
ABCA13, XPNPEP3, ITGAD, RAB9A, UTRN, RAB8B, GUCA1A, UGT1A7, DARS2, EIF2AK1, ZNF84, LOX, CFH, GLRX5, ZFAT, LRRTM4, MICU1, ZNF449, LOXL3, MLH3, ZDHHC21, CIT, ZNF699, DUS2, GCKR,
ZEB1, RND2, PGS1, ACAD11, SQLE, ADAMTS14, ZFAND2B, TTF2, LANCL2, ZNF232, CAPSL, PIK3CD, PIP4K2A, ZNF460, CYP26A1, GALNT3, PMS1, KLF11, SMARCA4, RERG, OSBPL1A, ZNF800, PCDHGA9, SLFNL1, PPP3CA,
EPHA8, HIPK3, ZFAND6, NUCB1, ZNF202, EFCAB5, THAP5, DNAH12, ZNF599, TRNT1, TRPM4, PTCH1, SLC30A5, YARS2, MAOB, PCDHA7, S100A14, SFRP1, SHC1, AAK1, TTBK2, ZNF507, ZNF181, TBXAS1, CDH26,
FGD5, CARNS1, COMT, GRK2, ALPP, RNF123, DYRK1A, AK5, CHEK1, ZSCAN18, TMEM163, ALPI, KIF12, MT1G, KDM5D, PHKG1, ITGA11, GALNT1, ZNF223, TUBB6, ADH1C, TRIP4, HSPA8, SCO2, FER,
MGMT, ZNF613, ITSN1, PHF24, RASL10A, DDX25, ZNF766, OVCH1, SP3, ZBTB17, ZDHHC5, PKN1, MYH15, FGF1, ULK1, PCLO, ZNF534, ATP11A, ZNF714, RNF25, GFI1, STK35, DNM1L, ZNF471, ZNF772,
ARSG, SPTLC3, MYH9, CDK16, ZNF778, RHBDL3, KIF14, PROCA1, ZC3H15, SLC2A4RG, ZNF350, RFK, GADL1, ZDHHC15, GALNT2, FBXO11, CTH, GLUD2, TRPM6, GLUL, PTGES2, DHX58, SYTL4, IMPDH2, RAF1,
CDK9, ACTN4, FABP2, SCLY, ZNF865, ZFP62, MARCHF9, LHX8, ZNF10, PRKCG, PMS2, SYT2, MMP27, LMAN2, HARS2, GMIP, ABCD3, TRIP13, DYRK4, TRIM29, PLEKHA4, AGBL4, AK1, HIVEP2, SLC22A5,
CPA2, FGR, AGK, NEK8, ZKSCAN7, MMP9, RTKN, TRMT13, CCL7, EEF1A2, CYB561, ENDOD1, NMNAT2, ATP9A, CDC42, UPF1, ARL10, ZNF785, RNF141, COX5B, CTCFL, NARS2, ADIPOQ, STAC, PCDHGA3,
ALOX12B, ADCY3, SMPD4, ABLIM2, BMP2K, ACSF3, PDE9A, ABCB10, COPS5, HNF4G, ATP9B, MAST3, RPS6KB1, PLPBP, LMO2, CALB1, CLK4, UBE2C, SOST, ZMPSTE24, FOLR2, EEF2, FBLN5, EGR3, RGN,
DNAJC24, KAT6A, HARBI1, PTPA, BFAR, RAB26, GNAQ, GUCY2C, LOXL2, LIMS2, AFG1L, MCTP2, NAIP, ING2, RNF216, DLD, FIZ1, RNF128, GPD2, PCDHB8, TXK, ACOX2, SYN2, DMC1, INSM2,
CHD9, HGS, MST1R, ZNF438, ANXA4, P2RX3, C2, RRAS, ZNF700, DDX59, TCF19, DSG2, MCM8, ZNF569, GALNT5, RBM10, PPP5C, PLA2G1B, HK1, ZNF23, RAB32, DHX16, ACADVL, NEK7, ZNF391,
DPYS, ACBD3, CAVIN2, URGCP, FGF7, NLRC4, CYB5A, PLA2G4C, MAN2C1, BUB1, SLC6A4, NCAN, PDLIM7, SEPTIN12, TUBB2A, NUBPL, ZNF334, THRAP3, DMRTA1, ME1, NR1D1, PLCG1, TUBB4B, CHST12, THNSL1,
MFN1, SDSL, CDC6, IDE, SULF1, TRMT1L, RPAP2, CCS, PRUNE1, KIF1A, IRF2BP1, RNF217, RENBP, BBS5, GUK1, FOLH1B, PLA2G7, CMPK2, TTL, RAB5A, DMRT1, MYOF, MFNG, NDNF, ZDHHC7,
NUDT15, PCDHA10, HEG1, RAB6A, ELP3, PAPOLG, DOC2B, GRK5, ZBTB7A, UGT1A3, ABLIM1, TGM5, ZFP3, F13A1, REG4, THAP9, SIVA1, PPEF1, SARS2, MAP3K4, MYO19, ING3, SPAG1, RIMS1, SMOC1,
SGPL1, TRIM2, F8, CLEC17A, CALML5, KIF5B, PSMD14, CHAMP1, MMP24, MORC3, ZNF615, BRCA1, BPIFC, USP39, SP140L, SRR, PHF19, COL1A2, ZNF358, TDRD9, PRSS1, ACBD5, EXOG, ZNF319, ZNF704,
ACTC1, MDM4, KRAS, HSPA13, KCNJ11, ZPR1, RPS6KA4, KDM5A, SMARCA2, DIRAS2, FAHD1, TCN2, ZBTB12, PAPLN, CYP26B1, ACTG2, NMNAT3, RABL6, ZNF804B, RAB38, CSNK2A1, ZNF618, PSMA6, ZSWIM2, UBE2D2,
SNX33, CPLANE2, DHX40, MEP1B, WDFY1, ECM2, SPATA21, ZNF793, OGFOD3, DGKA, MAP4K2, PLSCR2, TBK1, LXN, RREB1, CHRND, MARK2, PCCB, CHRNB1, ZNF557, S100A6, ATP2B1, BPNT1, OTUD7A, RFWD3,
APOA5, ZGPAT, APOBEC3B, HBG1, BGLAP, DHX29, P2RX5, PRDM10, EPHB2, CDK2, CLGN, PCDHB4, BAD, SUMF1, DCK, LHX6, TRIP6, RERGL, CNOT7, ZNF485, ATP8B2, MECR, RNF150, MYO1A, RHOBTB1,
RASGRP1, ZSCAN22, PLCB4, GNAT1, PI4K2A, ZNF664, APOE, ZBTB40, PLOD2, ITK, DCHS1, PCDHA13, DHX33, ZNF385A, TTK, TRIB3, DYNC1LI2, ZNF263, RO60, PLCH1, PCDHB7, POLR2L, NEDD4, TAF1B, USP45,
MBNL3, NID1, GDPD2, IGF2R, ZCCHC12, LTBP2, ACSF2, DYRK1B, NADSYN1, MBTPS2, NR4A3, RAB3B, CYP4Z1, PLA2G12A, PRKCD, TUBA4A, MBNL1, IZUMO1R, CYP4V2, STK26, SCRT2, ITGA2, DNAJA3, CLSTN1, ZNF462,
ZSWIM8, POLR2B, TAT, BAIAP2L2, DNAJA1, AAMP, STIM1, ZNF195, TRAFD1, NOL9, CYP17A1, SLC27A2, MBL2, ING4, B3GAT2, PITPNM3, MARK3, RPH3AL, PLA2G2F, PARS2, PDE4C, RAB36, AKT3, STK32B, PIK3C2B,
NRAS, NSMCE2, RAB40AL, ZSCAN1, GUCY1A1, ALB, ECE2, B4GALT5, U2AF1L4, ZDHHC8, TENT4A, TNIK, ERCC6L2, NID2, DTX2, MAN2A2, ABCD1, SLK, ADCY4, PIP5KL1, ZBTB24, ORC4, ALPK3, UBE2U, PDLIM1,
ZNF528, UGT1A8, KDM8, RCN1, SLC34A2, ZNF805, RYK, GATA5, TRPV1, MAP3K20, THRB, MARCHF5, CELSR3, S100P, DLL4, PGK1, ZC3H11A, PRKAR2A, CCT7, ABCC9, SUSD1, ITGB1BP2, ADAM22, TNNC1, ZNF514,
MYL6B, PPP1CC, PRICKLE3, SMAD6, IQGAP1, ZNF446, PGK2, VARS1, CYP4F12, ZFP82, L3MBTL1, GSK3A, IMPA2, RRAGA, CARS1, NDUFA13, ZFX, KLF17, MT-CYB, NR1I2, ARAP3, HBE1, ZCCHC10, CFTR, KAT8,
TARS1, PSPH, NUDT17, RAP2B, TTPA, ZDHHC6, GFER, SLC22A4, PPP6C, ANGPT2, HRH4, SOD2, JMJD1C, CYB561A3, MARCHF2, PSMC6, ATP11C, CNGA3, TET3, ACP3, RNF17, COASY, GZF1, QRSL1, ZNF236,
ATR, CCT8, EPHA5, OMA1, NPR2, PSAT1, ZNF746, ZNF92, GSTM2, ILK, ZMIZ2, RAB13, ALAS2, DPF3, C6orf15, ADCY2, SLC1A1, VWCE, DAPK2, STK31, PRKAA2, TESK2, ALPK2, SNX3, BCL6B,
FAXDC2, ETHE1, ZNF740, STOML2, SEPTIN10, ZNF117, ZNF48, CPEB1, SYTL5, ZNF283, PHF11, ARL16, PCDHGB1, CDK5RAP1, MMP2, TOP2B, GIMAP6, GTF3A, NOTCH1, GAK, ITGAX, RNF220, ABCB1, ZBED1, RLIM,
NMNAT1, CRACR2B, RBM4B, CABYR, ATAD3C, TUBB1, TRIM22, ZNF837, L1CAM, FANCM, EPX, FSTL1, ZDHHC11, MMP1, CPNE3, SNRPC, RXRG, ZNF354C, P3H2, ARL5B, COP1, ZNF763, NFS1, ZSCAN32, ZDHHC3,
SUMF2, ACE2, EHD4, ZNF230, LIPG, CLIP1, PLA2G3, CYBRD1, RASSF1, ARL1, KIF6, TRIM32, ZNF844, ARIH1, POSTN, SEPTIN8, LARGE1, GART, MACF1, EHMT1, PM20D1, SERPINA10, PDE4A, RNF14, RNF223,
ADAR, CCT6A, OSR2, NT5C2, ZSWIM3, AK2, FMO1, TIMP3, NT5DC3, RTN4IP1, CDC7, MT3, ZBTB21, TES, HRH2, THG1L, MICU2, PRRG4, ANXA8L1, TBCK, ZNF180, CYP4F3, RUNX1, CAD, RAB25,
ZNF366, DCTD, SCP2, EGR1, IKBKE, DNAH5, SUOX, RNASEH2A, MT1X, RBM22, PTGR2, POLR2A, F9, PNLIPRP1, APOBEC3C, PCCA, ADPRH, PRKACB, DMRT3, ZNF292, SAR1A, GTSF1, NPAS2, KLF15, PCDHGB7,
CYP3A7, KLF12, DPP3, MMP28, ADAT2, LRRK2, TTBK1, ALDH18A1, ZNF74, SMAD3, OGDHL, ZNF518B, ABCE1, GLUD1, ZZEF1, DBI, ACTN1, ZFP57, ZDHHC22, ABCG8, ZNF584, CNOT8, THBS1, ZSCAN21, UBA2,
ARL13B, MAP3K6, KDM4E, ACAT1, DDX27, IFT25, SDHC, FECH, ZBTB22, RARS1, RFESD, TNP2, TIMM8B, CYP2C19, ADCY5, ZNF415, ZNF250, FLAD1, ZNF649, VDR, RAB33A, ZNF35, TOP2A, ZNF543, UXS1,
GFM2, RCHY1, MAK, NECAB3, SMYD3, NANOS3, ADAMTS2, PHLPP2, NT5DC1, CNGA1, DMD, ZNF25, REV3L, PAH, RHOB, AGRN, ZNF578, ATM, UBA1, MICAL2, CYP4F11, ACTG1, RAB37, GNA14, GH1,
STKLD1, GATA6, PFKM, ATAD2, BLK, PC, ACOX1, THRA, STAMBP, KIF22, PADI6, RIMS2, MB, HSP90B1, THBS2, ATAD1, DAPP1, TAOK2, CSNK1A1L, SNX13, MARCHF6, DHX32, SYT4, PTK7, SELE,
MAN1A1, PDP2, ZSCAN9, ZNF138, ZNF28, SCN9A, HAGHL, ZKSCAN8, GRK3, FDXACB1, NBEAL2, AMER1, INO80B, ANXA11, MAP2K4, MMP23B, ACTA2, MYO5B, FRAS1, KDM5C, AGMO, DHX30, TRIM63, SBF2, MT-CO1,
CPZ, SNAI3, RAB15, TRPC5, ADSS1, GRIN2B, ZNF318, UBE2H, TOR1A, ZNF503, ZFTRAF1, CREG2, ATP8B4, PRDM5, PCGF1, RNGTT, ZNF341, ITGA3, NEK6, RNPEP, MAST1, XRCC2, PCDHGA10, TUBA1B, MGAT4B,
WNK4, KLF4, ZNF32, ADCY8, GUCY1B1, MME, ACTR8, CDH8, DDX52, UBE2QL1, TRIM41, TOP3A, CYP2C8, PHF13, ANXA10, EFCAB3, SF3A2, ZNF570, ITGAM, PTPRF, SLFN12, CYGB, GLRX3, CPNE1, ZNF669,
GNA12, CYP1A1, TRIM34, RAD54L2, SOD3, PIP5K1C, KIF17, CYP1B1, PRNP, NIM1K, WNK3, ABCB11, ACADS, MITD1, EPHA6, PCDHB5, CTDSPL, AKAP13, IDS, MYO3A, F2, MASTL, PFN1, TUBB8, ANXA8,
DHX37, TNXB, ZIC4, CXXC5, DNM2, DRD5, DRG2, JAK2, HUNK, RCN2, CDH6, NDOR1, DHX36, EPHX2, GALNT13, LDLR, LASP1, XIAP, NAXE, ADAMTSL1, SLFN13, KDM1B, ISCU, BRPF1, MAP3K12,
ZNF160, MYT1L, MTHFD1L, ESYT3, RNF39, EDEM2, USP22, ZNF496, PDE8A, ZSCAN5B, ZNF140, FAHD2B, NF1, GBP1, ULK3, MOB1B, TRMT44, SEC24D, EDIL3, S100A16, ZNF324B, HTR3A, SEPTIN4, ZNF585A, ZC3H8,
MEX3A, CDC42BPG, TRPC4, RND3, ZNF705G, FGD3, RAB1A, ADGRL4, PCDHA1, KMT2A, ZNF696, ZNF416, RNF224, BSPH1, PAFAH2, MOB4, SNX16, ZCCHC9, SNED1, ZNF486, PSKH1, GDPD3, PCDHB2, ZMYND12, MORC4,
TRIM64B, REM2, DOK7, IGFBP3, SETX, ZNF213, GALNT7, PAFAH1B1, MTIF2, METAP2, S100A7A, ABCB6, RYR3, RNF125, PLK4, CNBD2, GPN3, DDX18, CDK5, GLIS2, MAP2K5, USP5, ZMAT5, FADS2, INSR,
PDE6A, HAAO, GNMT, ZMYND11, RNF38, ZNF662, PTN, STAC3, CBL, ARL14, STYK1, NTHL1, GRK1, ACVR1, DCLK2, ENTPD1, MYH8, ADAP2, MMP11, ODR4, CDK7, RNPEPL1, TUBE1, PRKCQ, SHMT1,
ZACN, ZNF560, INO80, KLF13, STIM2, TAOK3, PLEKHM3, PCSK6, CSNK1G2, AXL, S100Z, TAB2, RHOV, MYO1F, NEK10, DNMT3A, AARS2, MMAB, PTGR1, DDX28, NGLY1, CALU, UMOD, RAB40B, DUOX1,
ABCF3, GNAT3, ZNF479, ZDBF2, CDK3, MYH10, GNAT2, MZF1, HIF1AN, NSMCE1, PPM1K, SCO1, ZNF777, LPXN, PITPNM2

Link: http://amigo.geneontology.org/amigo/term/GO:0043167
